Organism: Homo sapiens
Source: Gene Ontology annotations
Aspect: biological process
Evidence codes: IBA biological aspect of ancestor; IC inferred by curator; IDA direct assay; IEA electronic annotation; ISS sequence or structural similarity; NAS non-traceable author statement; TAS traceable author statement

Genes annotated directly (20):
- ABCB10 (ATP binding cassette subfamily B member 10): involved in, NAS PMID:30765471; ISS; IEA
- ABCB7 (ATP binding cassette subfamily B member 7): involved in, NAS PMID:30765471
- ALAD (aminolevulinate dehydratase): involved in, IDA PMID:11032836; TAS PMID:3758678; TAS; IBA; 1 more
- ALAS1 (5'-aminolevulinate synthase 1): involved in, TAS PMID:2347585; IBA
- ALAS2 (5'-aminolevulinate synthase 2): involved in, NAS PMID:14643893; ISS; IBA; IEA
- ALB (albumin): involved in, TAS
- COX10: involved in, TAS; IEA
- COX15 (cytochrome c oxidase assembly factor COX15): involved in, TAS
- CPOX (coproporphyrinogen oxidase): involved in, TAS PMID:8159699; IBA; IEA
- FECH (ferrochelatase): involved in, IDA PMID:15123683; TAS PMID:1729699; IDA PMID:27599036; NAS PMID:30765471; 3 more
- FLVCR1: involved in, TAS; IEA
- FXN (frataxin): involved in, IDA PMID:15123683
- HMBS (hydroxymethylbilane synthase): involved in, IC PMID:18004775; IDA PMID:18936296; TAS; IBA
- NFE2L1 (NFE2 like bZIP transcription factor 1): involved in, TAS PMID:9501099
- PGRMC1 (progesterone receptor membrane component 1): involved in, IDA PMID:27599036
- PPOX (protoporphyrinogen oxidase): involved in, IDA PMID:7713909; ISS; IBA; IEA
- SLC25A38 (solute carrier family 25 member 38): involved in, TAS PMID:19412178
- TSPO (translocator protein): involved in, TAS PMID:16822554
- UROD (uroporphyrinogen decarboxylase): involved in, IC PMID:18004775; IBA
- UROS (uroporphyrinogen III synthase): involved in, IC PMID:18004775; IDA PMID:3805019; TAS

Genes annotated directly: involved in, IBA (5):
TMEM14C, TMEM14EP, ATP5IF1, TMEM14DP, TMEM14B

Complexes and other annotated entities (1):
- ABCB10 (ATP binding cassette subfamily B member 10): involved in, NAS PMID:30765471; ISS; IEA

GO term: heme biosynthetic process
The chemical reactions and pathways resulting in the formation of heme, any compound of iron complexed in a porphyrin (tetrapyrrole) ring, from less complex precursors.
Identifier: GO:0006783
Synonyms: haem biosynthesis; haem biosynthetic process; heme anabolism; heme biosynthesis; heme formation; heme synthesis
Parent terms: is a porphyrin-containing compound biosynthetic process; is a heme metabolic process; is a pigment biosynthetic process
Child terms with annotated genes: heme A biosynthetic process (9); heme B biosynthetic process (9)
